Transcription factor: ZNF574 (zinc finger protein 574)
Species: Homo sapiens
Database: ChEA3 tissue library, other lower GI
Content: genes co-expressed with the factor in samples of this tissue

Co-expressed genes (300):
MRPS24, FARSA, BBLN, PPDPF, NME2, MRPL38, CUTA, RTL8A, MLST8, NTHL1, MVB12A, EIF3G, CD320, TSSC4, GPAA1, ISOC2, NBDY, NDUFS3, RPL18, DNPH1, ALKBH7, ERCC1, PLOD3, NOSIP, EXOSC4,
C8orf33, POP5, MRPL12, AC012314.1, AC012314.2, AC012314.3, AC012314.4, AC012314.5, AC012314.6, NUBP2, RPS5, DNAJC4, RPS15, CHID1, NOB1, GPR137, VARS1, NDUFB10, B3GAT3, SCAND1, PSMD8, SF3A2, TMEM222, TAF6, NAXE,
SGTA, MRPS34, TMEM219, RABAC1, ARF5, RNASEH2C, GPS1, TMEM175, BAD, RAB24, PRDX2, NKIRAS2, APRT, IDH3G, EEFSEC, UQCC3, RNF167, FLYWCH2, WDR18, NDUFAF3, SEZ6L2, RPL29, ZNF428, THAP7, RP11-195F19.5,
WBP1, ZNF593, PNKD, ALG3, SDR39U1, RNASEK, BABAM1, TRMT61A, NDUFA11, CCDC124, ADRM1, BCKDHA, MRPL34, ARL2, EEF1D, MRPL23, TBL3, AKT1S1, CHMP6, YIF1B, TIMM13, YIF1A, ANAPC11, SPATC1L, ATRAID,
BCKDK, AP2S1, GABARAP, WDR83OS, ACOT2, NDUFS8, RPS10, DPM2, TMEM256, POLR2E, RPS21, SLC25A6, METTL1, BCL7C, NDUFB7, CFAP20, TECR, RPP21, FDX2, TXN2, PQBP1, SPCS1, PLD3, COX8A, DGCR6L,
POP7, CD99, NAA38, MRPL37, EMC6, NDUFS7, ABHD14B, THAP3, C12orf57, LAMTOR1, MAP1S, CSNK2B, MRPS12, NMRAL1, SELENOH, ESS2, NDUFA12, NDUFB11, HCFC1R1, MRPL4, ZMAT5, OTUB1, RPS12, CLPP, MTX1,
TMED1, MRPL11, PGLS, TOMM7, NELFE, HAX1, GPANK1, NHP2, PRDX4, MRPL55, PRKCSH, PARK7, GALK1, UBL7, ATP6V1F, TRMT1, NTMT1, YIPF3, MDK, SSNA1, RPS27A, MRPL53, RPL18A, COPS9, LDOC1,
BTF3, CIAO2B, MICOS13, FIS1, OGFOD2, LSM2, ERGIC3, IMPDH1, UBXN1, KDELR1, LSM7, SIX5, PSMG4, RPS23, CLTA, SIL1, NAT14, NPRL2, DDX41, PRAF2, ZBTB45, DPM3, NUDT16L1, NDUFB8, RBM42,
SSBP4, PRKAR1B, ASMTL, PEMT, LMF2, HEXIM2, UQCRH, MEA1, DHRS4, RRP7A, SF3B4, FAU, PDRG1, PHPT1, STOML2, ATOX1, EXOSC5, COPS6, PTDSS2, MRPL2, DCTN3, ANAPC15, TMEM11, SSR4, MRPL58,
SMDT1, AURKAIP1, TMEM9, APOBEC3C, PIN1, SPSB3, TADA3, ELOB, NUDT1, PSMB3, RPS8, NDUFA13, MRPL28, NME3, UQCC2, HSPB1, SNX17, RPP25L, TRAPPC6A, RAMP1, MRPS11, TRAPPC1, PSMB5, ZNF581, DMAC1,
EIF4EBP3, POLR2L, JAGN1, GFUS, UXT, AC007325.4, USP11, SDHAF1, COPE, POLD2, DDX49, COX5B, PTPA, RAB11B, ATP5PO, SWI5, RPS28, PRMT1, TMEM161A, HIGD2A, DRG2, RPS17, MRPL27, RHBDD2, SNRPC,
MRPL43, VPS51, C19orf53, NPW, C19orf25, COX4I1, RELA, DDT, FAM32A, DRAP1, MYG1, TMEM147, DYNLL1, STRA13, FMC1, MZT2A, SIVA1, MYL6B, CHCHD5, UROS, SCO2, RRP7BP, ELOF1, ROMO1, SIRT6
